Organism: Homo sapiens
Source: Enrichr library Jensen DISEASES Curated 2025
Set type: genes associated with a disease
Resource: http://diseases.jensenlab.org/

Genes (9):
- ABCA2 (ATP binding cassette subfamily A member 2)
- APOC3 (apolipoprotein C3)
- GCKR (glucokinase regulator)
- JAG1 (jagged canonical Notch ligand 1)
- MBOAT7 (membrane bound acylglycerophosphatidylinositol O-acyltransferase MBOAT7)
- NOTCH2 (notch receptor 2)
- PNPLA3 (patatin like domain 3, 1-acylglycerol-3-phosphate O-acyltransferase)
- TM6SF2 (transmembrane 6 superfamily member 2)
- TRIB1 (tribbles pseudokinase 1)

Gene list: LIVER DISEASE
